GO term: urea metabolic process
Species: Pseudomonas aeruginosa PAO1
Database: Gene Ontology annotations
Description: The chemical reactions and pathways involving urea, the water soluble compound O=C-(NH2)2.
Identifier: GO:0019627
Synonyms: urea metabolism
Parent terms: is a small molecule metabolic process; is a nitrogen cycle metabolic process
Child terms with annotated genes: urea cycle (1); urea catabolic process (4)
Aspect: biological process
Evidence codes: IBA biological aspect of ancestor; IEA electronic annotation

Genes annotated directly (5):
- ureG (urease accessory protein UreG): involved in, IBA
- ureA (urease subunit gamma): involved in, IEA
- ureE (urease accessory protein UreE): involved in, IEA
- ureF (urease accessory protein UreF): involved in, IBA
- ureD (urease accessory protein): involved in, IBA

Further genes annotated to more specific terms (3):
ureC, argG, ureB
